# SPATA1

Organism: Homo sapiens
Source: Enrichr library BioPlex 2017
Set type: proteins that physically interact with the named protein or belong to its complex
Resource: http://bioplex.hms.harvard.edu/

Genes (25):
FLYWCH2, EP300, VPS39, BICRA, NECAP1, SREK1, CMTR1, WNK2, SMG6, RFX1, PPP4R3B, NECAP2, MAP3K4, ANKHD1-EIF4EBP3, NUP58, WNK1, TLK2, LRRC49, PRMT2IP, KDM5C, PRPF40A, SCYL2, SORD, WDCP, TLK1
